Organism: Mus musculus
Source: MSigDB 2026.2.Mm, Mammalian Phenotype Ontology

Members (6):
- Akt1 (Akt serine/threonine kinase 1)
- Alkbh1 (alkB homolog 1, histone H2A dioxygenase)
- Csf2 (colony stimulating factor 2 (granulocyte-macrophage))
- Dlk1 (delta like non-canonical Notch ligand 1)
- Ptp4a2 (protein tyrosine phosphatase 4a2)
- Slc38a4 (solute carrier family 38, member 4)

Set: MP_DECREASED_TROPHOBLAST_GLYCOGEN_CELL_NUMBER
reduced number of the glycogen-accumulating trophoblast cells that arise in the junctional zone of the placenta
Exact source: MP:0012109
